LINC01132
Homo sapiens, Enrichr library lncHUB lncRNA Co-Expression

Set type: genes whose expression correlates most with the named gene across public RNA-seq samples
Resource: https://amp.pharm.mssm.edu/lnchub/

Genes (100):
- ADGRG2 (adhesion G protein-coupled receptor G2)
- AGBL5 (AGBL carboxypeptidase 5)
- AHDC1 (AT-hook DNA binding motif containing 1)
- APEX1 (apurinic/apyrimidinic endodeoxyribonuclease 1)
- BCAM (basal cell adhesion molecule (Lutheran blood group))
- BCL9 (BCL9 transcription coactivator)
- BLACAT1 (BLACAT1 overlapping LEMD1 locus)
- C20orf204 (chromosome 20 open reading frame 204)
- C2orf15 (chromosome 2 open reading frame 15)
- CCDC194 (coiled-coil domain containing 194)
- CCDC6 (coiled-coil domain containing 6)
- CLDN3 (claudin 3)
- CMTM7 (CKLF like MARVEL transmembrane domain containing 7)
- CRIP2 (cysteine rich protein 2)
- CTXN1 (cortexin 1)
- CXXC5 (CXXC finger protein 5)
- DOK5 (docking protein 5)
- DOK7 (docking protein 7)
- DYRK1B (dual specificity tyrosine phosphorylation regulated kinase 1B)
- EHMT2 (euchromatic histone lysine methyltransferase 2)
- EMX2 (empty spiracles homeobox 2)
- ESPN (espin)
- EYA2 (EYA transcriptional coactivator and phosphatase 2)
- FAM171A2 (family with sequence similarity 171 member A2)
- FAM90A1 (family with sequence similarity 90 member A1)
- FBXO21 (F-box protein 21)
- FGFRL1 (fibroblast growth factor receptor like 1)
- FOLR1 (folate receptor alpha)
- FOXP4 (forkhead box P4)
- GPR39 (G protein-coupled receptor 39)
- GUCY2F (guanylate cyclase 2F, retinal)
- HDAC7 (histone deacetylase 7)
- HOXD3 (homeobox D3)
- HOXD4 (homeobox D4)
- IFITM1 (interferon induced transmembrane protein 1)
- IFITM2 (interferon induced transmembrane protein 2)
- IFITM3 (interferon induced transmembrane protein 3)
- IFT22 (intraflagellar transport 22)
- IFT70B (intraflagellar transport 70B)
- IGSF9 (immunoglobulin superfamily member 9)
- IMPG2 (interphotoreceptor matrix proteoglycan 2)
- INTS3 (integrator complex subunit 3)
- IRF2BP2 (interferon regulatory factor 2 binding protein 2)
- IRF2BPL (interferon regulatory factor 2 binding protein like)
- ISYNA1 (inositol-3-phosphate synthase 1)
- KCNK15 (potassium two pore domain channel subfamily K member 15)
- KLHL14 (kelch like family member 14)
- KLK7 (kallikrein related peptidase 7)
- LEMD1 (LEM domain containing 1)
- LRRC61 (leucine rich repeat containing 61)
- LRRTM1 (leucine rich repeat transmembrane neuronal 1)
- LYPD1 (LY6/PLAUR domain containing 1)
- LZTFL1 (leucine zipper transcription factor like 1)
- M1AP (meiosis 1 associated protein)
- MAPK15 (mitogen-activated protein kinase 15)
- MDK (midkine)
- MEIS1 (Meis homeobox 1)
- MUC16 (mucin 16, cell surface associated)
- NOXA1 (NADPH oxidase activator 1)
- NR2F6 (nuclear receptor subfamily 2 group F member 6)
- NUAK2 (NUAK family kinase 2)
- NXNL2 (nucleoredoxin like 2)
- OST4 (oligosaccharyltransferase complex subunit 4, non-catalytic)
- PARS2 (prolyl-tRNA synthetase 2, mitochondrial)
- PATZ1 (POZ/BTB and AT hook containing zinc finger 1)
- PBX2 (PBX homeobox 2)
- PHACTR4 (phosphatase and actin regulator 4)
- PNOC (prepronociceptin)
- PRR7 (proline rich 7, synaptic)
- PRUNE1 (prune exopolyphosphatase 1)
- PTGS1 (prostaglandin-endoperoxide synthase 1)
- RBM38 (RNA binding motif protein 38)
- RFX1 (regulatory factor X1)
- RPP38 (ribonuclease P/MRP subunit p38)
- RPRD2 (regulation of nuclear pre-mRNA domain containing 2)
- RPS10 (ribosomal protein S10)
- SAMD1 (sterile alpha motif domain containing 1)
- SAMD10 (sterile alpha motif domain containing 10)
- SMPDL3B (sphingomyelin phosphodiesterase acid like 3B)
- SOX12 (SRY-box transcription factor 12)
- SOX17 (SRY-box transcription factor 17)
- SPON1 (spondin 1)
- TMEM221 (transmembrane protein 221)
- TMPRSS3 (transmembrane serine protease 3)
- UBE2D2 (ubiquitin conjugating enzyme E2 D2)
- UCP2 (uncoupling protein 2)
- USP21 (ubiquitin specific peptidase 21)
- WFDC2 (WAP four-disulfide core domain 2)
- WT1 (WT1 transcription factor)
- ZBTB46 (zinc finger and BTB domain containing 46)
- ZFP92 (ZFP92 zinc finger protein)
- ZMYM3 (zinc finger MYM-type containing 3)
- ZMYND12 (zinc finger MYND-type containing 12)
- ZNF250 (zinc finger protein 250)
- ZNF467 (zinc finger protein 467)
- ZNF503 (zinc finger protein 503)
- ZNF687 (zinc finger protein 687)
- ZNF691 (zinc finger protein 691)
- ZNF709 (zinc finger protein 709)
- ZSWIM4 (zinc finger SWIM-type containing 4)
